Organism: Rattus norvegicus
Source: Gene Ontology annotations
Aspect: biological process
Evidence codes: IMP mutant phenotype; ISO sequence orthology; ISS sequence or structural similarity

Genes annotated directly (4):
- Glrx (glutaredoxin): involved in, IMP PMID:16893901
- Lrp1 (LDL receptor related protein 1): involved in, ISO
- Myocd (myocardin): involved in, ISO
- Ptpn2 (protein tyrosine phosphatase, non-receptor type 2): involved in, ISS; ISO

GO term: negative regulation of platelet-derived growth factor receptor-beta signaling pathway
Any process that stops, prevents or reduces the frequency, rate or extent of platelet-derived growth factor receptor-beta signaling pathway.
Identifier: GO:2000587
Synonyms: negative regulation of betaPDGF receptor signaling pathway; negative regulation of PDGF receptor-beta signaling pathway; negative regulation of PDGFR-beta signaling pathway; negative regulation of platelet-derived growth factor receptor-beta signalling pathway
Parent terms: is a negative regulation of platelet-derived growth factor receptor signaling pathway; is a regulation of platelet-derived growth factor receptor-beta signaling pathway
Regulates: negatively regulates platelet-derived growth factor receptor-beta signaling pathway
